Organism: Homo sapiens
Source: Harmonizome dataset BioGPS Cell Line Gene Expression Profiles (part 2 of 2)
Set type: cell line
Association: gene-cell line associations by differential expression of gene across cell lines
Measurement: gene expression by microarray

Low expression, continued:
TMBIM1, PDE1A, CSF2, ITGA6, FAM111A, KLK7, GZMH, MT1E, TIMM8A, KCNE4, SIVA1, CYP2A6, SQOR, LFNG, GGCX, KRT76, CIB1, TREM1, GPC5, PRSS23, OSBPL10, ANAPC10, PLA2G4C, KRT14, INSL5,
CYC1, LAMP2, CLEC1B, PWP2, CXCR5, ENTPD6, MAMLD1, RPA4, PTPRB, SSTR2, GPR65, FBXO40, UPK1B, EBNA1BP2, NR4A3, NIT2, TACR3, CX3CR1, MED8, SGCA, LRRFIP1, MICOS10P1, C1QB, MYD88, NOL8,
NDUFS6, RIDA, LIPA, NPTXR, RHPN1-AS1, CHMP2B, C1orf54, TMEM70, CRYGC, SELL, GAN, CDV3, KRTAP5-9, BTN1A1, GPR4, BMP4, RAN, NPY1R, NMI, TMPRSS2, NANOG, CCKAR, SRSF10, PERP, C8A,
AGR2, SP3P, SH3BGR, FOXA2, SOSTDC1, CCN4, PDE1C, NR1H4, OSGIN2, PF4, PTPRK, TAPT1, RPS6KA4, ADGRL4, DYRK4, TIMM10, ZFAND1, SPTA1, TM4SF20, FAM107A, ADRA1D, GOLGA2P5, FYCO1, PRDX1, PHF7,
VPS33A, PFDN1, NIP7, DPM1, SLC22A1, CPLANE1, CKS2, CDHR5, CITED2, ACOT9, KIR3DL1, WDR1, CMA1, OSGEP, EXOSC5, SSPN, VPS37A, AVPR1A, MME, SPINK2, ANAPC15, PACRG, MROH7, PRMT8, S100P,
IMP4, JAK2, GYPB, DCHS2, ACP3, CSN3, KLRD1, IRAG2, ASCL1, HOXA2, RAD52, GSDMB, PSMB3, HTR1D, MYL12A, CST5, HCCS, GART, LDLRAP1, SRPRB, HSPB2, GPR45, TTC1, CHRNE, C3orf52,
TACSTD2, YARS1, TNFRSF10C, FAM124B, ADRB3, BAG3, FA2H, OTOR, E2F2, LBP, GBX1, GPX5, TRH, KRT7, OR52A1, FCN1, PAH, GLCE, KNG1, GRM3, HCP5, PRRG1, MRPL18, TMEM62, NDP,
RAB40AL, PLSCR2, CCDC121, HAS2, SCGB1D2, CYP2E1, C8orf33, GPLD1, ADGRE2, ATF4, IDH3A, PLG, KHDRBS2, SERPINB4, TTPA, PVALB, GSPT1, OLR1, FAM76A, PLA2G2E, FGD2, CD1E, CD55, TLR6, CAVIN2,
PDZD2, EOGT, FDX1, MSLN, PIK3CB, ANXA2P2, INSL4, SP110, AURKA, GALR1, DOCK3, LMO7, PAPPA, SLC22A2, ANTXR1, LACTB2, SNTB1, SKAP2, ZC3H3, HIGD1B, SLC25A37, MICB, H3C2, RAB40A, CLEC4M,
OXR1, BCAR3, HESX1, TAS2R3, ANK1, MYO7B, SLC28A3, MT1M, COL8A1, ACTL7A, CELSR1, LY6H, ARHGAP28, CD53, THOC7, COL13A1, PVRIG, EBLN2, SUV39H2, RNH1, LINC00115, ADGRE3, CYP4A22, BRIX1, XCR1,
MIEF1, PSMG2, ESR2, CYP4F11, BCL11B, PLEK, GFI1, TMEM38B, KDELR3, ZNF695, ACKR3, TLR1, EN2, C4BPB, RTEL1, SMR3B, CD1D, P2RX7, STK3, ZNF362, OLIG2, MEAK7, FAM131B, ADGRG2, PRPS2,
TLR3, RBPJL, RRBP1, DBI, STAT6, H2BC14, PUDP, MTTP, FLI1, ZC2HC1C, SLC30A4, EVPL, UBQLN3, PDHA1, GPR20, ADI1, HLA-C, NDUFA10, DCPH1, LIPF, GPR37L1, BEAN1, SERP1, GDF2, GLUD2,
IFRD2, MSRA, ATP2C2, NOX3, MC4R, ANO3, NR2F2, CRHR1, VENTXP1, CPQ, OTC, KRT1, PCCB, LILRA5, OR2W1, CDYL, RNF7, ST13, FCN2, SCAND2P, CFH, MB, SLA, PRO2964, ZBTB1,
CFHR4, SSX3, WWP1, TRPC7, AGTR2, ADAM9, LINC03124, HGD, SPANXC, PRKN, TRIM31, EDDM3B, LEFTY2, MKLN1, KLHL35, APOB, ZNF154, CLDN3, TNFRSF1B, C1R, ADPRH, ABI3BP, C22orf31, FOXL1, CLEC5A,
NFU1, TJAP1, H2AC16, VSX1, RRP7A, GK3, AVPR2, KIAA0087, TENM1, H3C1, H2AC4, CDSN, VTCN1, PIEZO2, LRRC36, HSPE1, IL12A, HLA-B, PCDHGB6, SAGE1, AOC3, MYCNOS, PRR13, TBC1D8B, IQGAP2,
PDX1, WAS, RGR, ZNF571, PXDC1, DRG2, GSTT4, MFAP3L, CACNA1D, DHODH, SLC25A30, IFI44L, DSG2, CPA1, ELK4, CLCA1, FOXD1, SRRD, PHEX, CTSZ, CD164, MRPL40, ACTL7B, NRBF2, LINC00574,
TRAF3IP3, ACTN4, CLCF1, KIR2DL4, TKT, POFUT1, ICAM4, ADAMTS5, CD69, ID2B, PRKCB, ENTPD1, ADCY10, CA6, TMEM254, TYRP1, AASS, ASPH, ANKRD2, ERLIN1, CD9, GH2, CCDC40, TNNI3K, UQCR10,
PSMA1, PLEKHA2, SZT2, CHAT, OTOF, AGER, SLC2A11, ZFPM2, GRB14, CYP2C18, SHMT2, UNC93A, ABHD5, HDDC2, RASGRP3, NR3C1, PSG9, FMO4, PGM5, FCER2, LRTM1, KRT10, DRAM1, NUP88, KRR1,
CREB3L1, PAQR5, ZNF544, MPL, DNAH2, NUDT4, BNIP1, PYGL, CDH17, IGL, HTR2A, MT1X, CDC50B, CST4, PTPN3, GNAT1, RAB5IF, SPRR1B, PRAMEF11, MMP7, HCG4, PSMA3, BMP3, UBIAD1, PLD1,
ATF7, COL2A1, STOM, FAH, DNAJC1, AKR7A2, ADRA2A, FZD8, RADX, DNAJC28, MYL12B, P4HTM, ABCG4, DOCK2, MSR1, LYRM4, CYLC2, IGHD, LHX2, MYL7, MECOM, FGG, ATF5, LMO2, MRPL35,
DCT, POM121L9P, LRRC75B, MAP3K19, ALDH1A2, CDX2, ALB, KLHL1, ENDOU, SNRPC, LHX6, CFAP45, YAP1, EIF5A2, MYOM1, PRO2012, ADAMTSL4, C2CD2, GP1BA, SIRPG, KLHL4, WT1-AS, PTPN2, SLC49A3, KRT35,
FOXE3, AGT, EBF2, NAT1, SLC24A1, PDE6B, LRRC37A4P, MAN2A1, DKC1, NKG7, SULT2B1, LRRC1, TRPM6, DDX39A, IFNB1, ZSWIM1, IFNA7, MN1, FLJ13224, ELSPBP1, CCDC81, PPP1R15A, KRT12, TIE1, CCDC87,
NXPE4, CTNNA3, VPS53, PTENP1, ERMAP, HRK, PARVA, ACADL, TNFSF14, PGCKA1, UNC93B1, SLC7A5, TMEM123, TIPARP, CD93, SOD2, SOD3, CRY2, CSHL1, GUCY1B2, APIP, MRPL42, PCDH7, ARSB, ABCG5,
TMED3, POP4, SH3GL2, OSR2, ZCWPW1, PAX4, MT2A, MUC7, SMPDL3B, RAB9A, TALDO1, TSEN2, SLC2A4, TMEM11, PPFIBP1, SELENOT, RASGRF1, TMC5, SULT1E1, SPARCL1, PCDHB8, ACVRL1, DCAF17, MAIP1, P2RY1,
IL15, HSPA14, LIN28A, GHR, LLPH, HDC, EFNA4, CTSE, BMX, CD163, BNC1, PENK, MED7, FOXN2, PDGFA, ETNPPL, MTRF1, PTK6, TBR1, RHAG, RPS27A, MET, KCNAB1, TDP2, COL4A6,
SLC39A2, FSHR, CSH2, ORC5, PLLP, RYR3, LHX3, DOCK5, CDH13, DELEC1, TRPC2, URB1, MMP1, CHI3L1, A4GALT, IL3, GIPR, COLEC12, RXRG, HYMAI, SEC23A, LOC145678, KCNJ1, PAEP, ADRA1B,
STK17B, APOBEC3A, DCSTAMP, KCNN2, MGC2889, ZNF471, PTTG3P, POLR3G, MAGEA4, WT1, KLRB1, DDX4, IAPP, GLRA2, SHISAL1, CMKLR1, ERGIC2, ANKRD55, NOCT, ANXA2, TRMT9B, SLC10A3, CR1, RNF6, CXCL13,
CLCN1, CARD14, PDE3A, NTF3, PTPN22, ERBB4, WSCD2, SPAM1, ALG12, GRWD1, H2AC8, COL15A1, GPR87, ARHGAP6, CTSG, FBXW10B, COL11A1, ANKRD1, ATP8B4, IL18BP, ICOSLG, CNGA3, ALDH18A1, NCF2, EPHA5,
LRP2, PIGB, HACD2, BOP1, IL1RN, GRIN2B, FER, DIAPH2-AS1, ADCY8, CSTB, NSD3, RNF186, KSR1, ENOX1, VSNL1, COMT, FRK, SRPX2, WARS2, KCNH1, GSDMD, CRIM1, OR7C2, GCM1, DECR1,
CALML3, GRK4, FOXE1, KPLCE, PSMB8, VIL1, IGLV2-23, EMC2, C1GALT1C1, SPRYD7, SHCBP1, CUBN, DAAM2, PSMA6, HPGD, DYM, DPYS, ZNF41, GNAL, ZNF280B, FRZB, CCDC170, PHLDA1, SCT, SOAT1,
IL1B, TRIM21, EGR2, IFIH1, ENO1, STARD5, MMP12, PNPLA3, ANP32CP, H2BC15, TNFAIP6, ATP10A, HDAC1, SNX29, CDH16, CCN3, OPRK1, SF3B5, PARD6B, GABRG2, SNTG2, RUNX1-IT1, CLPS, GP2, GPM6A,
CYP2B6, AMD1, EXOSC1, TESC, PRKAA1, CHRNA1, CD14, ABCA6, CD44, SLC3A1, LGALS2, TNS2, CD84, TGFB2, IL13RA1, THPO, HPGDS, HPSE, MRPS18C, ADGRL3, MVP, DEFA4, ZNF268, APOL3, CKLF,
ESPN, MIA2, MATN2, ADAM8, PLA2G5, AKR1D1, CCNP, CD3D, MUSK, AIMP2, SIGLEC15, ITGA4, FCGR1A, GLE1, KCNQ1DN, AVEN, HNRNPA3P1, GH1, ARID5A, DLEU1, CISD1, TNFRSF10D, REG1A, NSDHL, TSFM,
EEF1D, CASP1, PDXK, MARCHF1, FOLH1, BMPR1B, RRP8, CASP4, NACC2, COL4A3, IDI2-AS1, KIZ, ARK2N, CYP3A4, CHRNA4, GRIK3, DNPEP, UXT, ATG10, STAP1, POLR2L, IFITM1, CCL1, STXBP3, ACOT13,
MOG, DMRT1, PLAAT1, BTNL8, CRP, XPOT, TEX14, SLC16A4, CEACAM21, PLBD1, MMP3, PEX13, GIPC2, RFX3, MRPL4, IRF1, NRXN3, METTL1, SLC9A8, CRACDL, CARD8, DFFB, UCN, SEC14L3, LRRC15,
ACSBG1, OR2C1, IL4, MTMR7, DNAI2, ETFA, WNT16, TP53AIP1, UFL1, KITLG, RCAN3, MRS2, RAB30, BMP8A, UGT2B15, MIS18BP1, SLC25A32, DPEP3, TLL2, CLEC4A, ARHGAP22, HEY2, SLC52A1, GPR6, SERPINB8,
GSC2, PVT1, CEPT1, TM4SF1, TRIT1, MRPL46, WDR77, ENPEP, SLC6A1, EGR3, MYO3A, MMP20, GJA9, NR3C2, MSX1, STAMBPL1, MT4, SLC17A6, ZBTB16, ZNF235, CCL11, GPR17, TNFSF8, ATG3, SLC19A4P,
RFXAP, PMM1, NCF4, SLC33A1, ACTL8, GASK1B, SH2D4A, THNSL1, MATN1, INO80D, MTCL2, NME8, CNKSR2, NOL10, SLC24A2, ARL4A, MED18, FBLN5, LRAT, CNTN6, ADAMTS20, FRMD8, ZC3H15, COL19A1, WNT3,
CPB2, PSMD14, EDA2R, BCL6, HTR2C, COPG2IT1, NDUFAF4, RBCK1, H2AC17, TSBP1, CEACAM8, MRPS11, HLF, MAGEC3, HEXB, CLDN7, PRNP, MYO1E, B3GALNT1, MASP1, APOL1, AQP3, ATG5, KCTD9, DCAF4,
CIDEB, RUBCNL, ANKRD34C, FCGR2C, GLI2, TRIM9, ABCB11, FMO5, BAG2, SPAG11A, PELI2, CDH22, PLOD2, DDO, AREG, RGSL1, NRDE2, DMD, FABP4, SEMA3D, ACTR3, PAOX, TAS2R10, PLA1A, C11orf21,
IL21R, SEMA3A, AQP4, CAV1, CAPN6, FGGY, RTF2, PRPS1L1, CYP3A7, KCNK15, PRG4, MRPL52, SIDT1, RNF125, ZNF217, CHRM2, RRS1, DEFB4A, WNT5B, BZW2, ATXN3L, RPL26L1, PDZRN4, ENTPD7, ZBTB6,
SCTR, IFI44, PACC1, HCG4B, RFPL3S, CDR2, CDK5RAP1, PAFAH2, B2M, ECM2, CABP2, FGFR4, GCG, AQP6, LSP1, CWF19L1, KXD1, SLC1A5, ABCC8, PGLYRP4, PTGFR, RPL24, ENOX2, MRPS18A, AIMP1,
OR2J3, ANOS1, BACE2, ACTC1, GSTO1, CCDC33, REG1CP, TRBC2, MAGEA11, TBX10, SLC25A23, SLC26A3, LRRC3, CASP2, HMHB1, AGO4, HBE1, MEOX1, PML, TBXT, ITIH1, FGF21, FN3K, RBL1, TBC1D15,
S100A8, KCNJ12, ARF6, UNC50, CLEC4E, FMNL1, TNS4, NR6A1, SFMBT1, STEAP1, PREX2, RAB25, CLPX, CES3, TPTE, DENND4A, PPBP, CUL4A, RELN, TEX261, EFR3A, SLC18A2, PXN, HSPG2, SIX1,
PRDM10, MTDH, SIX2, FHL2, ACOX2, RYR2, LOC644450, TFAM, FGF7, DUX1, GGH, CEP63, HMGN5, IFNW1, AMMECR1, RASAL2, TTYH1, CBLIF, TESPA1, ERN1, AGTR1, IL25, ATP1A2, ZNF576, MAP4K1,
ASPA, TNNI1, ANKH, HAO1, PCDHGA8, TAS2R14, DLX2, TRMT1, CAV2, TP63, CYP4B1, RRP9, NCK1, IL21, NPBWR2, CCL13, ARL15, ANO10, CFAP69, SERPINB7, FOLH1B, GLUD1, CYP27A1, SULT1C2, FXYD5,
CDH12, PNLIPRP2, PRKG1, EIF5B, TMEM14B, KCNK13, LDB2, COPS5, PRSS22, GAS7, EMC6, SOX3, COL21A1, TARS1, TRANK1, IER3, PSMD10, SYTL2, FRMD1, NTN1, PLPP1, GABRA5, PYCR3, CST7, BLZF1,
NTM, FADD, PPCDC, PLA2G4A, ATPAF2, MYOC, TAS2R16, CD247, ALPL, BAGE, H2BC11, SLC16A5, ENOSF1, TNFSF15, PIK3R5, RDX, KISS1, WWTR1, C1D, GRB7, MMP10, TIMP4, VCL, SEMA3B, GMDS,
MAD2L1, GJB5, SUN2, MRPS28, ALPP, SLC9A2, CHD2, TDO2, ATP1B3, GYS2, BCL2L10, ANXA4, ZNF549, EEF1AKMT2, ITPA, FLRT2, NAV3, ACRV1, LYPLA1, WDR4, KCNV2, DHX29, TMPRSS11D, EXOSC8, PPP1R37,
LCK, EPS8, GJA4, ZNF552, PTHLH, AOX1, SYN3, PTGS2, SLC16A6, KCNC2, CCL18, CDS1, EVI2A, PRUNE2, IRS1, GTF2H5, DRC11, PIP5K1B, ARAP2, HMOX2, CCNB1, FOSL1, EBI3, ADAM2, NMRK2,
CXCL3, GAL3ST1, ITGB8, DUOX2, TEDAR, FKBPL, BAALC, AP5Z1, TDRD1, HCAR3, SPX, ALDH1A1, HS3ST1, HSD3B1, MMP19, IRAK3, DSG1, ALOX15, INS, TEX12, AKR7A3, TRAV8-3, SLC6A20, GIP, XAF1,
VSIG10, TMC7, JOSD1, EN1, SH3BP2, MCTP1, S100A13, LILRA2, APOD, MAGOHB, EYA3, MMP13, GCNT2, IRF8, TEX41, F9, F2, HEMK2, NOD2, HLA-DRB4, GSTCD, MGAT2, FAABTP, OXCT2, ADAM7,
BFSP1, CHRND, AADAC, OR2H1, TBC1D22A, EGLN3, GPR25, PPP2R2B, DAZL, KCNN3, BANK1, ACAP1, PHKG1, ERAL1, CDX4, RSAD2, CYP1A1, PCDHGA11, HAL, KCNJ13, IGF2BP2, CDH4, TIMCC, ALOX5, MLN,
CYP2C8, QSER1, MUC5B, ERG, INSIG1, KLK5, KRABD4, ANGPT1, CTSC, HLA-DQA1, AFG3L2, CSN1S1, GBX2, AKR1C4, AOC2, SLC25A21, TSLIG3A, PITX2, ATP5MC3, HGF, MATK, LHCGR, PLAC1, COQ10B, PAX3,
HMGA2, IMPG2, FOXB1, ALG6, PITX3, KANK1, LPL, ZNF135, IGKC, RIMS1, AARSD1, ITIH5, GBP2, OMG, ELOA2, FABP3, SDHA, ZNF280A, HTATIP2, MSN, STAM2, PSCA, PLXDC1, TCF7L2, MBL2,
NKX2-1, SPATA31F2P, NOP56, EOLA1, LGALS14, TGIF1, IDI1, MARCO, FUT6, PTPRD, PARP3, BAAT, ZNF407, PDC, GFRA1, EDN2, TSN, TREX2, ZNF106, CD47, CLDN16, RPS10, LTC4S, TMOD2, ITGA10,
MMACHC, GDF3, HEXA, GRHL2, NRAP, SMCO4, CAT, MYH8, KIT, BHMT2, HCN4, TRAPPC2L, ARAF, FXN, DDX3Y, TFB1M, AKIP1, PI3, EMILIN2, SLC17A4, CEP97, PRR34, AMHR2, ZBTB25, IGLV1-40,
GALNT10, FOXG1, SLC17A2, ASCL3, EPHB1, FLII, MVD, SOX30, RUNX3, LOC79999, MBNL3, ZXDC, RHCG, NLRP3, RPL35, GRM7, FAM204A, BAHCC1, FGL2, FBN2, NOX1, MEFV, ZMYM6, PRB4, SLC6A9,
PCDHA6, FFAR2, SH2D3A, NDUFA8, NRIP1, SLC35F2, RAP1B, HSD17B2, MRTFA, ALOX12P2, SLC22A8, ATP1B4, CLIP1, LOC1720, XKR8, RGS10, LAMA1, EEA1, PPT1, PALMD, OR10H2, UGT2B17, MDFIC, SLC17A1, DNASE2B,
ATAD3A, XIAP, IHH, HSDL2, GNAT3, ERBB2, AKAP6, LARS2, TRDN, XPNPEP3, CEACAM5, MOB1A, OPRPN, CCDC88C, MUC4, ACSL4, FOSB, FGF6, OGFRL1, AVP, CT62, PRELID3B, CSRP3, GRAMD1C, AR,
CSRP1, CTAGE11P, ELP6, TSPAN13, FDPS, PWP1, ANXA9, POU2F3, EHD4, IL1RAP, FGF22, ORC1, SERPINB2, SLC38A6, FASLG, B9D1, ATIC, HCRTR1, TAS2R9, MGAT4A, BCL3, PVR, DDX10, CUL2, LAMP3,
MUC13, GALNT12, ART3, MX1, KIFC3, NINJ2, KCNA2, RCN1, IMPA2, CKM, FBXW4P1, LPAR6, HSD11B2, INHBE, SDHAP1, ADGRD2, ATP5MC1, KLRC3, ZHX3, POU3F2, SLFN12, MAP3K7CL, TPSAB1, SPO11, SCN11A,
TAF4B, GVINP1, ANP32A-IT1, LILRB5, DIO1, MAP3K2, RCHY1, SSB, ADGRE5, LY86, EPB41L4A, XRCC4, PTGIS, PTPRCAP, CYP21A2, MAML3, KRT20, PCDH8, NEDD4, CCDC57, SLC34A1, NUDT6, REXO4, SMYD5, TRIM14,
NTHL1, PKP4, FCER1A, SLITRK5, H4C6, OSBPL7, TCL1A, RNASE4, LOC257152, NDST3, TMEM255A, ATR, NUS1P3, DSC1, WFDC1, SUPT3H, CCT5, UCP1, UST, SFRP4, CLIC3, FCRL2, IL18R1, EMC8, GFPT1,
UPK3A, SORBS1, HAPLN1, COL9A1, OR5I1, DIO2, FGF17, IL18RAP, OR7E87P, KCNE2, APRT, MIR622, NUBP1, GABRA1, TNFSF13, CDKL1, S1PR1, APOA2, RASGRP1, MAGEL2, GRM6, PTPRC, GAGE1, EPHA7, RGS20,
LY6G6E, MARCHF3, GC, GPR88, PGR, KRT6A, CCRL2, CREG1, GABRG3, PRRC1, MICU2, PPFIA2, EHF, SIRT4, HNMT, AIM2, RIPOR2, NHLH2, MYH13, LRPAP1, TRPC5, SERPINE2, COPB2, CDK7, KRT84,
ABCA12, CWH43, KCNA4, MCAT, RLBP1, PRPF39, PMCH, DRD1, NDUFV2, MAPK1, CD86, PHC3, CPNE6, CYP39A1, TEK, ZNF408, GALK2, GIN1, CCDC69, VEZT, DCN, GRM1, NOS1, IL12RB2, BCL11A,
DPP4, RPP14, CDH9, CYP2A7P1, SCGB2A1, RAD21L1, MADCAM1, USP9Y, GDNF, C1S, BPNT1, TLR7, RDH8, ST8SIA4, TOMM22, P2RY14, EPHA3, ANKRD26, LINC00260, CYP2W1, SLC12A8, FAM153A, MS4A4A, GTF3C3, FGF5,
APOM, PES1, PIK3IP1, MTSS2, PRSS8, SLC2A5, KCNJ3, DNAJC22, CSAD, FABP6, PID1, BRINP3, SLC22A6, IL2, KLRF1, UPK3B, CYP4F8, BMP5

Set: SHSYSY-RA
